Organism: Mus musculus
Source: MSigDB 2026.2.Mm, Mammalian Phenotype Ontology

Members (20):
- Tet1 (tet methylcytosine dioxygenase 1)
- Cdk13 (cyclin dependent kinase 13)
- Fbxo11 (F-box protein 11)
- Apaf1 (apoptotic peptidase activating factor 1)
- Pdgfra (platelet derived growth factor receptor, alpha polypeptide)
- Nubp2 (nucleotide binding protein 2)
- Pibf1 (progesterone immunomodulatory binding factor 1)
- Shroom3 (shroom family member 3)
- Alx3 (aristaless-like homeobox 3)
- Gtf2i (general transcription factor II I)
- Tfap2a (transcription factor AP-2, alpha)
- Zeb1 (zinc finger E-box binding homeobox 1)
- Nosip (nitric oxide synthase interacting protein)
- Cecr2 (CECR2, histone acetyl-lysine reader)
- Tacc3 (transforming, acidic coiled-coil containing protein 3)
- Sp8 (trans-acting transcription factor 8)
- Grhl2 (grainyhead like transcription factor 2)
- Rdh10 (retinol dehydrogenase 10 (all-trans))
- Gtf2ird1 (general transcription factor II I repeat domain-containing 1)
- Ski (ski proto-oncogene)

Set: MP_MIDLINE_FACIAL_CLEFT
incomplete merging or fusion of the tissues (e.g. the two globular processes) along the facial midline that normally unite to form the face
Exact source: MP:0000108
